GO term: cellular response to oxygen levels
Species: Rattus norvegicus
Database: Gene Ontology annotations
Description: Any process that results in a change in state or activity of a cell (in terms of movement, secretion, enzyme production, gene expression, etc.) as a result of a stimulus reflecting the presence, absence, or concentration of oxygen.
Identifier: GO:0071453
Parent terms: is a response to oxygen levels; is a cellular response to chemical stimulus
Child terms with annotated genes: cellular response to decreased oxygen levels (247); cellular response to increased oxygen levels (20)
Aspect: biological process
Evidence codes: IEA electronic annotation; IEP expression pattern; IMP mutant phenotype; ISO sequence orthology

Genes annotated directly (7):
- Lpar1 (lysophosphatidic acid receptor 1): involved in, IEP PMID:18978343
- Myod1 (myogenic differentiation 1): acts upstream of or within, ISO
- Ndufs2 (NADH:ubiquinone oxidoreductase core subunit S2): involved in, IMP PMID:30922174; IEA; ISO
- Ndufs4 (NADH:ubiquinone oxidoreductase subunit S4): acts upstream of or within, ISO
- Polr2a (RNA polymerase II subunit A): involved in, IEP PMID:19095046
- Pou4f2 (POU class 4 homeobox 2): involved in, IMP PMID:25356872
- Uck2 (uridine-cytidine kinase 2): involved in, IEP PMID:2164139

Further genes annotated to more specific terms (261):
AABR07054614.1, Acaa2, Acvr2a, Adam8, Ado, Adrb2, Aifm1, Ak4, Akt1, Angpt4, Ankrd1, Aqp1, Aqp3, Asl, Atf2, Atf4, Atg7, Atp5pb, Atp6ap1, Atp6v0a2, Atp6v0d1, Atp6v1a, Atp6v1g1, Atp7a, B3gat1,
Bad, Bbc3, Bcl2, Bcl2l1, Bdkrb2, Becn1, Bnip3, Bnip3l, Brip1, Ca3, Cacnb3, Casr, Cav1, Cbl, Cbs, Ccn1, Ccna2, Ccnb1, Ccnd1, Cdkn1b, Cflar, Cftr, Cited2, Clca1, Cox4i2,
Coxfa4l2, Cpeb1, Cpeb2, Cr1l, Cybb, Cysltr1, Cysltr2, Ddr2, Dicer1, Dll4, Dnm1l, Dnmt3a, Dnmt3b, Dram1, Drd1, E2f1, Edn1, Eef2k, Egln1, Egln2, Egln3, Egr1, Eif4ebp1, Eln, Endog,
Eno1, Epas1, Ero1a, Fabp1, Fam162a, Fas, Fgfr2, Flt1, Fmn2, Fndc1, Fos, Foxo1, Fxn, Gad1, Gad2, Gata6, Gnb1, Gngt1, Hif1a, Hif3a, Higd1a, Hnf4a, Hp1bp3, Hsp90aa1, Hyou1,
Icam1, Il7, Inhba, Irak1, Ireb2, Itpr1, Itpr2, Jun, Junb, Jund, Kcnd2, Kcnk2, Kcnk3, Kcnmb1, Kcnn4, Kdm6a, Lcn2, Lmna, Map1lc3a, Map3k7, Mapk8, Mdm2, Mdm4, Meg3, Mfn1,
Mfn2, Mgarp, Mief1, Mif, Mir106a, Mir106b, Mir107, Mir140, Mir142, Mir143, Mir146a, Mir147, Mir150, Mir15b, Mir17, Mir199a2, Mir204, Mir20a, Mir20b, Mir21, Mir210, Mir214, Mir221, Mir222, Mir223,
Mir31, Mir320a, Mir34a, Mir448, Mir499a, Mpl, Mst1, Mstn, Mt3, Mtor, Myc, Myocd, Nampt, Ndp, Ndrg1, Nfe2l2, Ngb, Nkx3-1, Nog, Nol3, Nono, Nop53, Notch1, Nox1, Npepps,
Npm1, Oaz1, Opa1, Oprd1, P4hb, Palld, Park7, Pck1, Pcmt1, Pdcd10, Pdk1, Pdk3, Pgk1, Phb2, Pick1, Pin1, Pink1, Plau, Pmaip1, Ppard, Pparg, Ppargc1a, Ppp1r15a, Prkaa1, Prkce,
Prl, Pten, Ptgis, Ptgs2, Ptn, Ptpn1, Ptprd, Rgcc, Rnf146, Robo1, Rora, Rtn4, Runx2, S100b, Scn2a, Sdhd, Serpine1, Sfrp1, Sirt1, Sirt2, Sirt4, Slc11a2, Slc1a1, Slc1a2, Slc29a1,
Slc2a4, Slc8a1, Slc8a3, Slc9a1, Slit2, Sox2, Src, Stc1, Stc2, Stub1, Sumo1, Suv39h1, Suv39h2, Tbl2, Terc, Tert, Tgfb1, Tigar, Timp3, Tp53, Trem2, Trpc1, Trpc6, Tsc1, Twist1,
Txn1, Txnrd1, Ubqln1, Ucn2, Ucn3, Vasn, Vegfa, Vldlr, Vma12, Vma22, Zfp36l1
